interleukin-5 receptor activity (GO:0004914)
Mus musculus, miEAA, GO Annotations indirect mature

microRNAs (21):
- mmu-miR-149-5p
- mmu-miR-153-3p
- mmu-miR-1896
- mmu-miR-1958
- mmu-miR-25-3p
- mmu-miR-3064-5p
- mmu-miR-3085-3p
- mmu-miR-3087-3p
- mmu-miR-32-5p
- mmu-miR-3470a
- mmu-miR-363-3p
- mmu-miR-367-3p
- mmu-miR-381-3p
- mmu-miR-448-3p
- mmu-miR-5101
- mmu-miR-539-3p
- mmu-miR-669f-3p
- mmu-miR-669i
- mmu-miR-669j
- mmu-miR-92a-3p
- mmu-miR-92b-3p
